# SYSTOLIC BP IN SICKLE CELL ANEMIA

Organism: Homo sapiens
Source: Enrichr library GWAS Catalog 2025
Set type: genes mapped to variants associated with a trait
Resource: https://www.ebi.ac.uk/gwas

Genes (12):
- DRD2 (dopamine receptor D2)
- ACTR3 (actin related protein 3)
- DPP10 (dipeptidyl peptidase like 10)
- RFX3 (regulatory factor X3)
- NCK2 (NCK adaptor protein 2)
- ECRG4 (ECRG4 augurin precursor)
- CLEC12B (C-type lectin domain family 12 member B)
- CSMD1 (CUB and Sushi multiple domains 1)
- PUM3 (pumilio RNA binding family member 3)
- PLEKHG1 (pleckstrin homology and RhoGEF domain containing G1)
- THRB (thyroid hormone receptor beta)
- ABCB11 (ATP binding cassette subfamily B member 11)
